Gene list: bkca
Species: Homo sapiens
Database: Harmonizome dataset GeneRIF Biological Term Annotations
Set type: biological term
Association: gene-biological term associations from literature-supported statements describing functions of genes
Measurement: association by literature curation

Genes (26):
ACTA1, ADRB2, AKT1, APEX1, CGA, CRBN, CXCL12, DRD1, GPER1, HMOX2, IL13, IL4, INS, ITPR3, KCNA6, KCNMA1, KCNMB1, NOS1, PRKCA, PTK2B, RACK1, RHOD, SYNPO, TRPC1, TRPC3,
TRPC6
